# CD4-positive, Alpha-Beta Memory T cell - Lymph Node

Organism: Homo sapiens
Source: Enrichr library HuBMAP ASCTplusB augmented 2022
Set type: marker genes of a cell type
Resource: https://hubmapconsortium.github.io/ccf-asct-reporter/

Genes (106):
PTPN7 GMFG TRAV12-3 IL2RG SLA ITGA1 SLAMF7 GZMK TRAV8-3 THEMIS RHOH TRBC1 TRBV7-2 IL2RB EOMES CD96 XCL1 CD69 GNG2 TRAV4 LCK GZMA TRBV7-9 CD2 SIRPG
SELL GNLY CAMK4 TRAV13-2 CTLA4 EVI2A GZMH TRAV8-1 ALOX5AP TRBV9 TRBV19 CD27 UBASH3A TRAV21 CCL4 CASP1 TRAC TRAV13-1 ITM2A TRAV17 TRAV12-2 CXCR6 TRBV20-1 CD4 LCP2
SH2D1A TRAF3IP3 LAT TRAV8-4 PYHIN1 IL7R SNX20 CD3G OASL GPR183 TRAV12-1 BIN2 RAC2 CD3D XCL2 SAMSN1 CXCR4 C3AR1 STAT4 HCLS1 TRAV8-2 CCR5 LY9 PSTPIP1 ARHGAP15
TRAV5 CCL5 GZMB SCML4 PTPRC CYTIP SLAMF1 TRBV27 CD3E TRAV8-6 SKAP1 FASLG PTPN22 KLRG1 IL2RA TRAV19 CD28 ITGAL TRAV1-2 IL10RA CD8A TRAV29DV5 TNFSF8 ICOS PATL2
IL16 CD5 GPR171 PRF1 CD52 TRAT1
